Organism: Homo sapiens
Source: miEAA, HMDD precursor

microRNAs (3):
hsa-mir-146a hsa-mir-155 hsa-mir-21

microRNA set: Peripheral Nervous System Diseases
